GO term: RNA methyltransferase activity
Species: Xenopus tropicalis
Database: Gene Ontology annotations
Description: Catalysis of the transfer of a methyl group from a donor to a nucleoside residue in an RNA molecule.
Identifier: GO:0008173
Parent terms: is a methyltransferase activity; is a catalytic activity, acting on RNA
Child terms with annotated genes: methyltransferase cap1 activity (2); mRNA methyltransferase activity (8); tRNA methyltransferase activity (30); rRNA methyltransferase activity (17); RNA 2'-O-methyltransferase activity (3); RNA cap trimethylguanosine synthase activity (1); snRNA methyltransferase activity (1); methyltransferase cap2 activity (1)
Aspect: molecular function
Evidence codes: IBA biological aspect of ancestor; IEA electronic annotation; ISS sequence or structural similarity

Genes annotated directly (4):
- mettl4 (methyltransferase 4, N6-adenosine): enables, IBA
- henmt1 (HEN methyltransferase 1): enables, IEA; ISS; IBA
- mepce (methylphosphate capping enzyme): enables, IEA; IBA
- bcdin3d (BCDIN3 domain containing RNA methyltransfease): enables, IEA; IBA

Genes annotated directly: enables, IEA (14):
- cmtr1 (cap methyltransferase 1)
- cmtr2 (cap methyltransferase 2)
- mrm3 (mitochondrial rRNA methyltransferase 3)
- nop2 (NOP2 nucleolar protein)
- nsun2 (NOP2/Sun RNA methyltransferase 2)
- nsun3 (NOP2/Sun RNA methyltransferase family member 3)
- nsun4 (NOP2/Sun RNA methyltransferase 4)
- nsun5 (NOP2/Sun RNA methyltransferase 5)
- nsun6 (NOP2/Sun RNA methyltransferase 6)
- tarbp1 (TAR (HIV-1) RNA binding protein 1)
- thumpd2 (THUMP domain containing 2)
- thumpd3 (THUMP domain containing 3)
- trmt2a (tRNA methyltransferase 2 homolog A)
- trmt2b (tRNA methyltransferase 2 homolog B)

Further genes annotated to more specific terms (44):
- tgs1 (trimethylguanosine synthase 1)
- emg1 (EMG1 N1-specific pseudouridine methyltransferase)
- trmt13 (tRNA methyltransferase 13 homolog (S. cerevisiae))
- trmt5 (tRNA methyltransferase 5)
- mettl14 (methyltransferase 14, N6-adenosine-methyltransferase non-catalytic subunit)
- mettl1-B
- mettl6 (methyltransferase 6, tRNA N3-cytidine)
- bud23 (BUD23, rRNA methyltransferase and ribosome maturation factor)
- trmt11 (tRNA methyltransferase 11 homolog)
- mettl2a (methyltransferase 2A, tRNA N3-cytidine)
- pcif1 (phosphorylated CTD interacting factor 1)
- trmt61a (tRNA methyltransferase 61A)
- trdmt1 (tRNA aspartic acid methyltransferase 1)
- mettl15 (methyltransferase 15, mitochondrial 12S rRNA N4-cytidine)
- trmt9b (tRNA methyltransferase 9B (putative))
- rrp8 (ribosomal RNA processing 8)
- trmt10b (tRNA methyltransferase 10B)
- ftsj1 (FtsJ RNA methyltransferase homolog 1)
- trmt10c (tRNA methyltransferase 10C, mitochondrial RNase P subunit)
- trmt61b (tRNA methyltransferase 61B)
- mettl3 (methyltransferase 3, N6-adenosine-methyltransferase complex catalytic subunit)
- rnmt (RNA (guanine-7-) methyltransferase)
- lcmt2 (leucine carboxyl methyltransferase 2)
- tfb1m (transcription factor B1, mitochondrial)
- zcchc4 (zinc finger CCHC-type containing 4)
- trmt10a (tRNA methyltransferase 10A)
- tfb2m (transcription factor B2, mitochondrial)
- fdxacb1 (ferredoxin-fold anticodon binding domain containing 1)
- tyw2 (tRNA wybutosine-synthesizing protein 2)
- mettl16 (methyltransferase 16, RNA N6-adenosine)
- trmo (tRNA methyltransferase O)
- mrm2 (mitochondrial rRNA methyltransferase 2)
- mettl25b (methyltransferase like 25B)
- onecut2 (one cut homeobox 2)
- dimt1 (DIM1 rRNA methyltransferase and ribosome maturation factor)
- mettl1 (methyltransferase 1, tRNA methylguanosine)
- trmt1l (tRNA methyltransferase 1 like)
- ftsj3 (FtsJ RNA methyltransferase homolog 3)
- trmt44 (tRNA methyltransferase 44 homolog)
- fbl (fibrillarin)
- alkbh8 (alkB homolog 8, tRNA methyltransferase)
- trmt9bl (tRNA methyltransferase 9B like)
- trmt1 (tRNA methyltransferase 1)
- mettl5 (methyltransferase 5, N6-adenosine)
